Organism: Mus musculus
Source: miEAA, GO Annotations indirect mature

microRNAs (183):
mmu-miR-17-5p, mmu-miR-511-3p, mmu-miR-203-3p, mmu-miR-343, mmu-miR-882, mmu-miR-136-5p, mmu-miR-181a-5p, mmu-miR-1199-5p, mmu-miR-3061-3p, mmu-miR-695, mmu-miR-202-5p, mmu-miR-7648-5p, mmu-miR-181b-5p, mmu-miR-466f-3p, mmu-miR-5135, mmu-miR-466e-5p, mmu-miR-153-3p, mmu-miR-686, mmu-miR-466i-3p, mmu-miR-124-3p, mmu-miR-92a-3p, mmu-miR-129-1-3p, mmu-miR-6927-3p, mmu-miR-155-5p, mmu-miR-3089-5p,
mmu-miR-7217-5p, mmu-miR-331-3p, mmu-miR-301b-3p, mmu-miR-3082-5p, mmu-miR-1948-3p, mmu-miR-24-3p, mmu-miR-125a-5p, mmu-miR-758-3p, mmu-miR-20a-5p, mmu-miR-670-5p, mmu-miR-7042-3p, mmu-miR-204-5p, mmu-miR-1941-3p, mmu-miR-363-3p, mmu-miR-690, mmu-miR-200a-3p, mmu-miR-124-5p, mmu-miR-3572-3p, mmu-miR-7013-3p, mmu-miR-1943-5p, mmu-miR-128-3p, mmu-miR-669a-3p, mmu-miR-344e-3p, mmu-miR-590-3p, mmu-miR-329-3p,
mmu-miR-30a-5p, mmu-miR-154-5p, mmu-miR-7035-3p, mmu-miR-211-5p, mmu-miR-466p-5p, mmu-miR-129-2-3p, mmu-miR-455-3p, mmu-miR-34c-5p, mmu-miR-5119, mmu-miR-9-5p, mmu-miR-105, mmu-miR-466k, mmu-miR-3470b, mmu-miR-466j, mmu-miR-1929-5p, mmu-miR-687, mmu-miR-452-3p, mmu-miR-206-3p, mmu-miR-1187, mmu-miR-3473a, mmu-miR-665-3p, mmu-miR-137-3p, mmu-miR-466a-5p, mmu-miR-669o-3p, mmu-let-7e-5p,
mmu-miR-34b-5p, mmu-miR-344d-3p, mmu-miR-202-3p, mmu-miR-669m-5p, mmu-miR-669c-3p, mmu-miR-130b-3p, mmu-miR-7233-3p, mmu-miR-338-3p, mmu-miR-1191a, mmu-miR-26a-5p, mmu-miR-3082-3p, mmu-miR-466l-5p, mmu-miR-5127, mmu-miR-203-5p, mmu-miR-1195, mmu-miR-138-5p, mmu-miR-362-3p, mmu-miR-122-5p, mmu-miR-3085-3p, mmu-miR-210-3p, mmu-miR-466l-3p, mmu-miR-494-3p, mmu-miR-183-5p, mmu-miR-150-5p, mmu-miR-1912-3p,
mmu-miR-149-5p, mmu-miR-680, mmu-miR-129-5p, mmu-miR-3963, mmu-miR-185-5p, mmu-miR-19a-3p, mmu-miR-694, mmu-miR-142a-5p, mmu-miR-328-3p, mmu-miR-466d-5p, mmu-miR-29b-2-5p, mmu-miR-466h-5p, mmu-miR-495-3p, mmu-miR-140-5p, mmu-miR-126a-5p, mmu-miR-3067-5p, mmu-let-7a-5p, mmu-miR-467g, mmu-miR-7026-5p, mmu-miR-3473c, mmu-miR-190a-5p, mmu-miR-1a-3p, mmu-miR-223-3p, mmu-miR-31-5p, mmu-miR-1198-5p,
mmu-miR-30e-5p, mmu-miR-466i-5p, mmu-miR-1958, mmu-miR-196a-5p, mmu-miR-1896, mmu-miR-669f-3p, mmu-miR-467f, mmu-miR-139-5p, mmu-miR-568, mmu-miR-410-3p, mmu-miR-696, mmu-miR-133a-5p, mmu-miR-1264-3p, mmu-miR-804, mmu-miR-671-3p, mmu-miR-133a-3p, mmu-miR-125b-5p, mmu-miR-7b-5p, mmu-miR-3065-5p, mmu-miR-3064-5p, mmu-miR-145a-5p, mmu-miR-342-3p, mmu-miR-23a-3p, mmu-miR-374b-5p, mmu-miR-103-3p,
mmu-miR-377-3p, mmu-miR-188-3p, mmu-miR-434-3p, mmu-miR-27a-3p, mmu-miR-712-5p, mmu-miR-324-3p, mmu-miR-6945-3p, mmu-miR-6951-5p, mmu-miR-466q, mmu-miR-1192, mmu-miR-340-5p, mmu-miR-291b-3p, mmu-miR-205-5p, mmu-miR-466m-5p, mmu-miR-759, mmu-miR-541-5p, mmu-miR-669a-3-3p, mmu-miR-3064-3p, mmu-miR-2861, mmu-miR-425-5p, mmu-miR-33-5p, mmu-miR-5101, mmu-miR-34b-3p, mmu-miR-15a-5p, mmu-miR-16-5p,
mmu-miR-369-3p, mmu-miR-3057-3p, mmu-miR-146a-5p, mmu-miR-741-3p, mmu-miR-3087-3p, mmu-miR-351-5p, mmu-miR-3071-5p, mmu-miR-216b-5p

microRNA set: stem cell proliferation (GO:0072089)
